Recurrent upper respiratory tract infections
Homo sapiens, Human Phenotype Ontology gene annotations

An increased susceptibility to upper respiratory tract infections as manifested by a history of recurrent upper respiratory tract infections (running ears - otitis, sinusitis, pharyngitis, tonsillitis).

Identifier: HP:0002788
Synonyms: Frequent upper respiratory infections; Frequent upper respiratory tract infections; Recurrent colds; Recurrent upper respiratory and lower respiratory infections; Recurrent upper respiratory infection; Recurrent upper respiratory infections
Parent terms: is a Abnormal nasopharynx morphology; is a Recurrent respiratory infections
Child terms with annotated genes: Recurrent sinusitis (81); Recurrent viral upper respiratory tract infections (4); Recurrent pharyngitis (11); Recurrent upper and lower respiratory tract infections (13)

Genes with this phenotype in their diseases (103):
- CD4 (CD4 molecule): immunodeficiency 79 (OMIM:619238, 1/1)
- EP300 (EP300 lysine acetyltransferase): Rubinstein-Taybi syndrome due to CREBBP mutations (OMIM:180849); Menke-Hennekam Syndrome 2 (OMIM:618333, 2/2)
- GLB1 (galactosidase beta 1): mucopolysaccharidosis type 4B (OMIM:253010)
- ADA (adenosine deaminase): T-B-NK- severe combined immunodeficiency due to adenosine deaminase deficiency (ORPHA:277, frequent)
- TOP2B (DNA topoisomerase II beta): B-cell immunodeficiency, distal limb anomalies, and urogenital malformations (OMIM:609296, 3/3)
- FOXP1 (forkhead box P1): FOXP1 Syndrome (ORPHA:391372, frequent)
- LEPR (leptin receptor): obesity due to leptin receptor gene deficiency (OMIM:614963); Obesity due to leptin receptor gene deficiency (ORPHA:179494, frequent)
- SLC37A4 (solute carrier family 37 member 4): glycogen storage disease Ib (OMIM:232240, 1/1)
- GALNS (galactosamine (N-acetyl)-6-sulfatase): mucopolysaccharidosis type 4A (OMIM:253000)
- GNS (glucosamine (N-acetyl)-6-sulfatase): mucopolysaccharidosis type 3D (OMIM:252940, 1/3)
- PLVAP (plasmalemma vesicle associated protein): diarrhea 10, protein-losing enteropathy type (OMIM:618183, 1/1)
- POLD3 (DNA polymerase delta 3, accessory subunit): immunodeficiency 122 (OMIM:620869, 2/2)
- BLM (BLM RecQ like helicase): Bloom syndrome (OMIM:210900, 7/7)
- GUSB (glucuronidase beta): mucopolysaccharidosis type 7 (OMIM:253220, 18/26)
- SMARCA4 (SWI/SNF related BAF chromatin remodeling complex subunit ATPase 4): Coffin-Siris syndrome (ORPHA:1465, frequent)
- ARSB (arylsulfatase B): mucopolysaccharidosis type 6 (OMIM:253200)
- FOXN1 (forkhead box N1): T-cell lymphopenia, infantile, with or without nail dystrophy, autosomal dominant (OMIM:618806)
- PNP (purine nucleoside phosphorylase): purine nucleoside phosphorylase deficiency (OMIM:613179)
- KRT5 (keratin 5): epidermolysis bullosa simplex 2d, generalized, intermediate or severe, autosomal recessive (OMIM:619599, 1/1)
- WAS (WASP actin nucleation promoting factor): Wiskott-Aldrich syndrome (OMIM:301000, 1/1)
- ITPR3 (inositol 1,4,5-trisphosphate receptor type 3): immunodeficiency 133 (OMIM:621254, 1/1)
- SMARCE1 (SWI/SNF related BAF chromatin remodeling complex subunit E1): Coffin-Siris syndrome (ORPHA:1465, frequent)
- SMARCD1 (SWI/SNF related BAF chromatin remodeling complex subunit D1): Coffin-Siris syndrome (ORPHA:1465, frequent)
- RBMX (RNA binding motif protein X-linked): Severe X-linked intellectual disability, Gustavson type (ORPHA:3078, frequent)
- CARMIL2 (capping protein regulator and myosin 1 linker 2): severe combined immunodeficiency due to CARMIL2 deficiency (OMIM:618131, 2/4)
- NAGLU (N-acetyl-alpha-glucosaminidase): mucopolysaccharidosis type 3B (OMIM:252920)
- SGSH (N-sulfoglucosamine sulfohydrolase): mucopolysaccharidosis type 3A (OMIM:252900, 61/70)
- HYOU1 (hypoxia up-regulated 1): granulocytopenia with immunoglobulin abnormality (OMIM:233600, 1/1)
- HGSNAT (heparan-alpha-glucosaminide N-acetyltransferase): mucopolysaccharidosis type 3C (OMIM:252930)
- PSMB8 (proteasome 20S subunit beta 8): proteasome-associated autoinflammatory syndrome 1 (OMIM:256040, 1/9)
- STX3 (syntaxin 3): retinal dystrophy and microvillus inclusion disease (OMIM:619446, 1/10)
- SASH3 (SAM and SH3 domain containing 3): immunodeficiency 102 (OMIM:301082, 1/1)
- ALG12 (ALG12 alpha-1,6-mannosyltransferase): ALG12-congenital disorder of glycosylation (OMIM:607143, 1/1)
- IL27RA (interleukin 27 receptor subunit alpha): Immunodeficiency 134 (Epstein-Barr virus-specific) (OMIM:621405, 2/2)
- STXBP2 (syntaxin binding protein 2): familial hemophagocytic lymphohistiocytosis 5 (OMIM:613101, 1/1)
- STAT1 (signal transducer and activator of transcription 1): STAT1-related autoimmune enteropathy and endocrinopathy-susceptibility to chronic infections syndrome (ORPHA:391487, very frequent)
- ARID1B (AT-rich interaction domain 1B): Coffin-Siris syndrome (ORPHA:1465, frequent)
- SMARCB1 (SWI/SNF related BAF chromatin remodeling complex subunit B1): Coffin-Siris syndrome (ORPHA:1465, frequent)
- IL6R (interleukin 6 receptor): hyper-IgE recurrent infection syndrome 5, autosomal recessive (OMIM:618944)
- KATNIP (katanin interacting protein): Joubert syndrome 26 (OMIM:616784)
- MBTPS2 (membrane bound transcription factor peptidase, site 2): IFAP syndrome 1, with or without BRESHECK syndrome (OMIM:308205, 1/13)
- G6PC3 (glucose-6-phosphatase catalytic subunit 3): autosomal recessive severe congenital neutropenia due to G6PC3 deficiency (OMIM:612541, 1/12)
- ZBTB7A (zinc finger and BTB domain containing 7A): macrocephaly, neurodevelopmental delay, lymphoid hyperplasia, and persistent fetal hemoglobin (OMIM:619769, 10/11)
- MED16 (mediator complex subunit 16): Guillouet-Gordon syndrome (OMIM:621220, 1/1)
- RELB (RELB proto-oncogene, NF-kB subunit): immunodeficiency 53 (OMIM:617585, 1/3)
- IGHG2 (immunoglobulin heavy constant gamma 2 (G2m marker)): Recurrent infections associated with rare immunoglobulin isotypes deficiency (ORPHA:183675, frequent)
- STK4 (serine/threonine kinase 4): combined immunodeficiency due to STK4 deficiency (OMIM:614868, 2/3)
- UNC119 (unc-119 lipid binding chaperone): idiopathic CD4 lymphocytopenia (OMIM:615518, 2/3)
- FLT3LG (fms related receptor tyrosine kinase 3 ligand): immunodeficiency 125 (OMIM:620926, 2/2)
- POLE (DNA polymerase epsilon, catalytic subunit): facial dysmorphism-immunodeficiency-livedo-short stature syndrome (OMIM:615139, 11/14)
- NFIX (nuclear factor I X): Marshall-Smith syndrome (OMIM:602535, 1/2)
- RFXANK (regulatory factor X associated ankyrin containing protein): MHC class II deficiency 2 (OMIM:620815, 7/16)
- SOX9 (SRY-box transcription factor 9): campomelic dysplasia (OMIM:114290, 1/5)
- ALMS1 (ALMS1 centrosome and basal body associated protein): Alström syndrome (ORPHA:64, frequent)
- OFD1 (OFD1 centriole and centriolar satellite protein): Simpson-Golabi-Behmel syndrome type 2 (OMIM:300209, 1/3)
- PHIP (PHIP subunit of CUL4-Ring ligase complex): PHIP-related behavioral problems-intellectual disability-obesity-dysmorphic features syndrome (ORPHA:589905, occasional)
- ADNP (activity dependent neuroprotector homeobox): Helsmoortel-Van der Aa syndrome (ORPHA:404448, occasional)
- FOXJ1 (forkhead box J1): ciliary dyskinesia, primary, 43 (OMIM:618699, 6/6)
- DCLRE1C (DNA cross-link repair 1C): severe combined immunodeficiency due to DCLRE1C deficiency (OMIM:602450)
- RNH1 (ribonuclease/angiogenin inhibitor 1): encephalitis, acute, infection-induced, susceptibility to, 12 (OMIM:620461, 1/2)
- DYM (dymeclin): Dyggve-Melchior-Clausen disease (ORPHA:239, occasional)
- ARID1A (AT-rich interaction domain 1A): Coffin-Siris syndrome (ORPHA:1465, frequent)
- IL7R (interleukin 7 receptor): T-B+NK+ severe combined immunodeficiency due to IL-7Ralpha deficiency (ORPHA:169154, occasional)
- CXCR4 (C-X-C motif chemokine receptor 4): WHIM syndrome 1 (OMIM:193670); WHIM syndrome (ORPHA:51636, frequent)
- PIK3R1 (phosphoinositide-3-kinase regulatory subunit 1): immunodeficiency 36 with lymphoproliferation (OMIM:616005, 4/4)
- ASAH1 (N-acylsphingosine amidohydrolase 1): Farber disease (ORPHA:333, occasional)
- DPF2 (double PHD fingers 2): Coffin-Siris syndrome (ORPHA:1465, frequent)
- LEP (leptin): Obesity due to congenital leptin deficiency (ORPHA:66628, frequent); obesity due to congenital leptin deficiency (OMIM:614962)
- ARHGEF1 (Rho guanine nucleotide exchange factor 1): immunodeficiency 62 (OMIM:618459, 2/2)
- SOX4 (SRY-box transcription factor 4): Coffin-Siris syndrome (ORPHA:1465, frequent)
- COG4 (component of oligomeric golgi complex 4): COG4-CDG (ORPHA:263501, frequent)
- POLD1 (DNA polymerase delta 1, catalytic subunit): immunodeficiency 120 (OMIM:620836, 3/4)
- MYSM1 (Myb like, SWIRM and MPN domains 1): Congenital progressive bone marrow failure-B-cell immunodeficiency-skeletal dysplasia syndrome (ORPHA:508542, frequent)
- SMARCC2 (SWI/SNF related BAF chromatin remodeling complex subunit C2): Coffin-Siris syndrome (ORPHA:1465, frequent)
- CTLA4 (cytotoxic T-lymphocyte associated protein 4): Autoimmune lymphoproliferative syndrome due to CTLA4 haploinsuffiency (ORPHA:436159, frequent); autoimmune lymphoproliferative syndrome due to CTLA4 haploinsufficiency (OMIM:616100, 41/132)
- HCK (HCK proto-oncogene, Src family tyrosine kinase): autoinflammation with pulmonary and cutaneous vasculitis (OMIM:620296, 1/1)
- JAK3 (Janus kinase 3): T-B+ severe combined immunodeficiency due to JAK3 deficiency (OMIM:600802, 4/4)
- STAT3 (signal transducer and activator of transcription 3): STAT3-related early-onset multisystem autoimmune disease (OMIM:615952, 1/5); hyper-IgE recurrent infection syndrome 1, autosomal dominant (OMIM:147060, 27/59)
- PTCRA (pre T cell antigen receptor alpha): immunodeficiency 126, susceptibility to (OMIM:620931, 3/3)
- IL6ST (interleukin 6 cytokine family signal transducer): hyper-IgE recurrent infection syndrome 4A, autosomal dominant (OMIM:619752, 6/11)
- SPINK5 (serine peptidase inhibitor Kazal type 5): Netherton syndrome (OMIM:256500, 2/2); Netherton syndrome (ORPHA:634, very frequent)
- HPS6 (HPS6 biogenesis of lysosomal organelles complex 2 subunit 3): Hermansky-Pudlak syndrome 6 (OMIM:614075, 1/4)
- IGKC (immunoglobulin kappa constant): Recurrent infections associated with rare immunoglobulin isotypes deficiency (ORPHA:183675, frequent)
- ARID2 (AT-rich interaction domain 2): Coffin-Siris syndrome (ORPHA:1465, frequent)
- COPZ1 (coat protein complex I subunit zeta 1): severe congenital neutropenia 12 (OMIM:621439, 2/2)
- NFKB2 (nuclear factor kappa B subunit 2): Deficiency in anterior pituitary function-variable immunodeficiency syndrome (ORPHA:293978, very frequent)
- ZBTB24 (zinc finger and BTB domain containing 24): immunodeficiency-centromeric instability-facial anomalies syndrome 2 (OMIM:614069, 14/14)
- KDM5C (lysine demethylase 5C): intellectual developmental disorder, X-linked, syndromic, Claes-Jensen type (OMIM:300534, 3/3)
- CORO1A (coronin 1A): severe combined immunodeficiency due to CORO1A deficiency (OMIM:615401, 1/1)
- PRKCD (protein kinase C delta): autoimmune lymphoproliferative syndrome, type III caused by mutation in PRKCD (OMIM:615559, 1/1)
- SOX11 (SRY-box transcription factor 11): Coffin-Siris syndrome (ORPHA:1465, frequent)
- GNPTAB (N-acetylglucosamine-1-phosphate transferase subunits alpha and beta): Mucolipidosis type III alpha/beta (ORPHA:423461, occasional)
- TBC1D24 (TBC1 domain family member 24): Progressive myoclonic epilepsy with dystonia (ORPHA:352596, very frequent)
- CREBBP (CREB binding lysine acetyltransferase): Rubinstein-Taybi syndrome due to CREBBP mutations (OMIM:180849); Menke-Hennekam syndrome (ORPHA:592574, frequent); Menke-Hennekam syndrome 1 (OMIM:618332, 10/24)
- PLG (plasminogen): hypoplasminogenemia (OMIM:217090)
- SLC4A10 (solute carrier family 4 member 10): neurodevelopmental disorder with hypotonia and characteristic brain abnormalities (OMIM:620746, 2/5)
- UQCRH (ubiquinol-cytochrome c reductase hinge protein): mitochondrial complex III deficiency, nuclear type 11 (OMIM:620137, 1/2)
- RAI1 (retinoic acid induced 1): Smith-Magenis syndrome (ORPHA:819, frequent)
- CIITA (class II major histocompatibility complex transactivator): MHC class II deficiency (OMIM:209920)
- ACBD6 (acyl-CoA binding domain containing 6): neurodevelopmental disorder with progressive movement abnormalities (OMIM:620785, 1/45)
- LCK (LCK proto-oncogene, Src family tyrosine kinase): severe combined immunodeficiency due to LCK deficiency (OMIM:615758, 1/1)
- ZAP70 (zeta chain of T cell receptor associated protein kinase 70): combined immunodeficiency due to ZAP70 deficiency (OMIM:269840, 1/1)
- PRPS1 (phosphoribosyl pyrophosphate synthetase 1): Lethal ataxia with deafness and optic atrophy (ORPHA:1187, very frequent); Arts syndrome (OMIM:301835)

Further genes annotated to more specific terms (90):
ACP5, ADA2, AICDA, BRWD1, BTK, CD19, CFAP298, CFAP74, CFI, COL5A1, COL5A2, CR2, DNAAF1, DNAAF11, DNAAF2, DNAAF4, DNAAF5, DNAAF6, DNAH5, DNAI2, DNAJB13, DOCK8, DRC2, FCGR3A, GAS2L2,
GLI3, HLA-B, HLA-DRB1, HYDIN, ICOS, ICOSLG, IFIH1, IGHM, IKBKB, IKBKG, IKZF2, IL17RA, IL21R, IRF2BP2, IRF4, IVNS1ABP, LRBA, MAGT1, MAU2, MCIDAS, MDFIC, MDM4, MGAT2, MGP, NCF4,
NEK10, NFKB1, NFKBIA, NME5, NME8, ODAD1, ODAD2, P4HA2, PIK3CD, PTPN22, RAC2, RAG1, RAG2, RNF168, RSPH1, RSPH4A, SCNN1A, SCNN1B, SCNN1G, SEC61A1, SH2D1A, SH3KBP1, SLC29A3, SPAG1, SPI1,
STK36, TBK1, TBX1, TMCO1, TNFRSF13B, TNFRSF13C, TNFRSF1A, TNFRSF9, TRAF3, UNG, USB1, USP9X, XIAP, ZMYND10, ZNF341
